# RBAK (RB associated KRAB zinc finger)

Organism: Homo sapiens
Source: ChEA3 tissue library, hematopoietic
Content: genes co-expressed with the factor in samples of this tissue

Co-expressed genes (300):
RP11-361A21.3, S100G, RPS27P5, RP11-654E17.2, TRIM80P, RBAK-RBAKDN, ELOA2, TLR1, ARMH2, C1DP2, RPL37P4, UBE2D1, TRIM3, RP5-837I24.5, TMEM144, TRIM60P11Y, RP11-296P7.4, RP11-70F11.2, RP11-449H3.2, MESTP4, C1GALT1, RP11-428L21.2, ZNF749, RP11-573G6.2, RP11-272L13.2,
PGBDF, H2AZ2, CH507-236L23.2, CH507-338C24.2, GSTA4, DROSHA, TDGP1, ACKR3, SMARCE1P2, MDGA2, ACOT1, EFCAB14, CTBP2P6, ZP3, RPS3AP9, LSP1P1, TEF, NMD3P1, PAPOLB, IL10RB, RP11-452G18.2, SS18L2P1, RP11-217F16.1, TULP4, NOA1,
FBXO42, KAT2B, CTD-3214H19.12, AC007387.2, PSCA, VPS4B, NAALAD2, NRIP1, FH, AP1B1P2, CETN2, RP11-388M20.7, EEF1DP6, DHX40P1, RP11-3K16.1, FAM117B, OGFOD1, HIKESHI, SLC66A1, RPL27AP5, HLA-DRB2, MAP1LC3B, ZNF32, IGBP1P1, SEPTIN3,
RP11-488C13.1, RP11-744D14.1, RPL12P15, AC144568.4, RP11-361A23.2, CTBP2P4, FTH1P10, RP11-255I10.1, CABP5, RP11-401E9.3, USP42, ANKRD20A2P, RP11-511H9.3, ZNF845, CTD-2377D24.2, RPSAP1, RP11-324J13.3, TFE3, C1orf216, API5P1, FTO, ESR1, ERAL1, ATP9A, ZDHHC8BP,
ZNF143, CTAGE12P, IKZF4, PBRM1, CTA-85E5.6, RP11-29O13.1, RPRD1A, CRLF3, PEG3, RP1-249H1.3, RP11-212P7.1, ITGA9, ACOT2, SLC15A2, CPNE3, RPL19P20, MTCYBP19, IVD, RPL18AP14, BEND5, H4C1, RP11-446E24.4, AC008132.13, JKAMP, TTC3P1,
RP11-112N19.2, AC005588.2, NDUFB4P4, OFD1P3Y, COX20P1, CTC-352P4.1, RP11-265D19.6, LDHBP3, ZCCHC17, ERCC4, NEDD4L, RPSAP11, RP11-452G18.1, FBXW8, TCEA2, RPL5P18, UQCRHP2, CNTN3, AC007790.4, MTCO3P27, TASOR, RPL10P3, NRBP2, EFL1P1, MTND1P34,
WFDC3, RP11-949J7.8, LRP12, RPSAP76, CPSF7, RP11-956J14.2, DYTN, OFD1P17, RP11-558O12.1, RPS4XP11, HERC4, OFD1, EIF1P3, CFL2, AP000568.2, RP11-153M3.1, AFF3, TNFSF4, C1GALT1C1, HNRNPA1P1, TSPY5P, ZNF663P, PTPN20CP, TAS2R64P, AP000593.6,
RPL8P2, AC020983.5, ZNF432, CTD-2542C24.3, CEBPZOS, PLGLB2, AC005154.8, RPL7P19, RP11-254B13.4, RP11-632K20.2, ST13P18, RPL12P25, DCTPP1, FMNL3, SUGCT, ST13P3, AP1B1P1, MORN2, RP11-76H14.2, DUSP16, RP11-318K12.3, NBPF8, ZNF558, USP43, CDRT15,
RPL5P32, CHD9, TMEM200B, DNM3, NDUFAF6, RPL4P3, RP4-785G19.2, FARP2, RP11-822E23.3, ADPRM, CEACAM21, FOXO1B, RPL7P56, AC109486.1, F8A2, PALM, AC006445.7, CDRT15P1, RBM12, RPP40, KRT18P3, CDRT15L2, RP11-112J1.1, TSPYL5, GOLGA8VP,
GLRB, CCP110, CTD-2158P22.1, CRYZL1, CHSY1, CCNB3, AC006026.1, GYG2, IPO11, RP11-535I24.2, ARHGAP12, HENMT1, SCAND3P1, CTAGE1, ZDHHC23, RPSAP9, RPL21P2, XRCC6P2, RP11-69M1.3, UBQLNL, SEPTIN7P8, AC104076.2, PSG5, QRFP, RPL12P13,
RPSAP49, SMC1A, RPL5P27, EIF4BP8, RP11-383G10.3, ATF4P1, ATF4P2, FNTA, ATP6V1D, TSHZ1, GRIK5, GSPT2, NPR3, ATP5PBP6, NACA2, UGT2B4, FRG1FP, CCDC7, BNIP3P17, AURKAP1, RP11-118H4.1, EDEM1, CLCN3, FTH1P20, SHC1,
RPL31P49, NPTN, KLHL36, RP11-615I16.1, AC025750.5, RPL12P40, GAPDHP44, FKBP14, FCF1P2, RADIL, RP11-3D23.1, SMAD5, PRX, RPL31P12, RP11-379F4.1, IWS1, PRKD2, AC090094.1, AC066615.1, RP11-514P8.6, SLC60A2, RP11-481A20.10, DIDO1, ZC2HC1A, MRPL32
